r5 part of the oral Sp5 subnucleus
Mus musculus, Enrichr library Allen Brain Atlas

Set type: genes expressed above or below the brain average in a brain structure
Resource: http://www.brain-map.org/

Up-regulated or higher (301):
Runx3, Nek2, Tmem132c, Cited1, Reep4, Pate2, Vps16, Prcp, C9ORF89, Gen1, Rspo4, Gas2, Fbxo16, Blvra, Gimap1-gimap5, Tmc2, Gfi1, Tent5d, Zcwpw2, Med4, G6pc2, Mms22l, Ldlrap1, Ccl24, Xpo4,
Cip2a, Zng1, R3hdml, Crisp2, Cpb1, Hoxc4, Itgb1bp2, F10, Pthlh, Glud1, Trim68, Zbtb22, Zfp217, Hnrnph2, Litaf, Or1n2, Dctd, Faf1, Pcdhgb5, Gjb5, Kcnj13, Eaf1, Tmem245, Tspo2, Gpr18,
Tmem216, Prps2, Mthfd1l, Hbp1, Lcn2, Vsnl1, Apoc2, Nup42, Hnrnpa2b1, Hscb, Asb17, Kcnip1, Sdr9c7, Rnase11, Adgrg2, Iqcf5, Slc22a8, C2cd2, Lrig2, Eya4, P2rx6, Parva, Taf4b, Hccs, Cdc42bpg,
Ascl2, Pld1, Wdr72, Sack1e, Fbln7, Peli3, Gnat2, Timm50, C2cd3, Sema3d, Fscn2, Hmgxb4, C1ORF112, Khk, Tspan32, Amotl2, C19ORF81, Fbxo36, Tnfrsf13b, Gsc, Jmy, Gpt, Hdx, Zzz3, Syt3,
Higd1b, Cnfn, ZNF454, Mrps12, Cpa6, Hc, Cdkn2aip, Casp9, Mtap, Plpp4, Septin14, Bcl2a1a, Frrs1, Gcm1, Eci2, LOC100652824, Pstpip2, Zfp42, Lrp2bp, Tfdp2, Ccdc89, Mab21l1, Fbxo40, Cdkal1, Cblc,
Cutc, S100a3, Otoa, Phox2b, Osbpl6, Gemin7, Lif, Elmod3, Gpr65, Evi2a, Best2, Lrrc25, Sfrp1, Bnc2, Ndufs6, Rftn2, Gbx2, Tgfbrap1, Prdm14, Sun5, Cc2d1b, Ctnnal1, C19ORF25, Frat2, APOBEC3B,
Nectin4, Zfp654, Smc5, Garin2, Gja8, Megf11, LOC101928761, Lep, Dbp, Kazald1, ZNF438, Pi4k2a, Hapln1, Arsi, Gjb3, Brcc3, Als2, CST9L, Pold3, Tsen15, Cops9, Otud4, Pigz, TAS2R4, Fn1,
Samd4, Adi1, Rrp36, Zc3h12c, Adcy4, Otop2, Kank4, Pigh, Bcl7b, Thoc1, LOC81691, Gmds, Atad2b, Ulk1, CYP2C8, Pglyrp2, Colec10, Chrne, Spr, Slc43a1, Mdga2, Orai3, Cct6b, S1pr2, Rnase6,
Sanbr, Fam180a, Rhbdd3, Rnf216, Spata20, Higd1a, Ptgfr, Ints2, Dnlz, Actbl2, Rilp, Ccdc77, Mogat1, Tlr7, Cwf19l2, Dok7, Or9q1, Atoh8, Adamts1, Apex1, Bpifc, Chrac1, Ugt2a3, Gpr84, Taf6l,
Tfpi2, Lrig3, Pgls, Fstl1, Tmem101, Rab38, Antxr2, Zmat1, Plcd4, Rhobtb3, Siglec1, C17ORF97, Efcab6, Xaf1, Spag1, Cfap53, Kcnq4, Antxr1, Cgrrf1, Tmcc3, Tlx1, Dpys, OR7C1, Il18r1, Mafb,
Scp2, Esyt1, Bfar, Ggh, Galk2, Zkscan2, Fahd1, Slc16a11, Dhx38, Ube2f, S100g, C19ORF24, Renbp, Mucl3, Laptm5, Pex14, Tmem71, Lmod2, C2ORF76, Tlr3, Tekt5, Rnaseh2a, Ankk1, Aoc2, Acadsb,
Baz2b, Naalad2, Cfap263, Cep290, Thg1l, Fap, Cdc25a, Nans, Fermt3, Slain2, Spice1, Tns4, C4ORF47, C16ORF72, Mfsd2b, Adss1, Thbs2, Ccdc146, Pax8, Slc9a8, Adprhl1, Ribc2, Card9, Atpsckmt, C2ORF82,
Kank2

Down-regulated or lower (300):
Abhd14a Abl2 Adam10 Adam11 Adcy6 Adgrf1 Agap2 Agr2 Alpk3 Ambp Amt Ankrd1 Ankrd39 Ankrd6 Dao Ark2c Arl6ip5 Arpc3 Ascl1 Asnsd1 Atp6v1e2 Avl9 B3galt4 Baiap2l2 Bbs1
Bex4 Brip1 Btbd7 Bub3 Bud13 C11ORF85 C12ORF57 C14ORF119 C2ORF81 Cabp4 Cacna1d Cacna2d1 Cacnb3 Camkk2 Card6 Casp2 Casr Cbll1 Cby1 Ccdc97 Ccnd1 Cdc42ep4 Cdh11 Celf4 Cend1
Cfap251 Cgref1 Chac1 Chd5 Chmp2a Cimip2b Clcnkb Clpx Cnpy3 Cnpy4 Col18a1 Col25a1 Copz1 Copz2 Cpne5 Cpne8 Cpsf6 Cpsf7 Crym Cth Cxcl2 CXORF66 Cyc1 Dctn4 Dedd2
Dlgap5 Dmrta1 Dnajc6 Edc4 Eef1b2 Ehhadh Eme1 Enoph1 Enpp5 Eps15 Evx1 Exoc3 Fam117b Fam120c Fam181b Fam76a Fam81b Fancb Fbxo17 Fbxw4 Fer Ferry3 Flii Flrt1 Flrt3
Fmnl3 Foxp4 Fxr2 Gap43 Glb1 Gli1 Glra2 Gnai2 Gorasp2 Gpr153 Gria1 Grpel2 Gstp1 Gucy1b1 Hcfc1 Hddc3 Hipk1 Hpcal4 Hspa2 Ica1l Ift122 Igsf8 Irf7 Irx1 Itm2c
Kat8 Kcna4 Kcnmb4 Kdm6b Khsrp Klhdc8b Klk7 Lars2 Ldha Leng1 Lig3 Limd1 Lmod3 LOC728392 Lrrc7 Lrrc8d Lrrn2 Ly6h Lyrm4 Map3k2 Marchf10 Mbd6 Mboat7 Mcfd2 Mea1
Mex3d Mid1 Mon1b Mta1 Mtch1 Mttp Myo3a Myo3b Nadk Nags Nbea Ndufb10 Nell2 Neurl4 Nfe2l1 Nin Nos3 Npas1 Npas2 Nr2c2 Nudcd1 Or11h6 Or4n5 Osgep P2rx2
Pcp2 Pdyn Pdzrn4 Pea15a Pgrmc2 Phf13 Phf2 Phyh Pik3c2g Pitpnm3 Pja2 Plekha7 Pmepa1 Poldip3 Ppp1r14c Ppp6r3 Pprc1 Prkacb Prmt2 Prpf18 Prrc1 Psme3ip1 Ptprn2 Ptpro Ptpru
Rab11fip3 Rab1a Rab20 Rab3c Raver1 Rcor2 Rd3 Rgl3 Rgs8 Rhbdl1 Ripk3 Rnase10 Rnase9 Rnf215 Rpap3 Rpl19 Rpl27a Rpl30 Rpl3l Samd12 Scn2b Scn3b Scn7a Selenom Sema3c
Senp2 Serpinb7 Sestd1 Sfi1 Sfxn3 Sgsm2 Shisa2 Sil1 Slc1a7 Gda Slc26a7 Slc2a13 Slc35f1 Slc35f4 Sox12 Spcs2 Spint2 Spn Spred3 Spryd3 Srebf2 Srsf2 Srsf3 Ssr4 St8sia3
Stom Stoml3 Stx5a Susd4 Syce1 Syn2 Syt9 T Taf1 Taf12 TAS2R16 Tbc1d8 Tfap2c Tlcd2 Tln1 Tmed10 Tmem179b Tmem200a Tmem201 Tmem209 Tmem74 Tmprss4 Tnfsf15 Tnfsf4 Tnfsf8
Tollip Tpd52 Tpm3 Trmt1 Trub1 Tspan11 Tspan31 Tspoap1 Ttc1 Tusc3 Txndc12 UTP14C Vldlr Vps33a Zer1 Zfp207 Zfp319 Zfp462 ZNF25 ZNF780A ZNF790 ZNF804B Zscan22 Zw10 Zwint
